Gene set: PMC5884424-NIHMS74384-supplement-Supplementary Table 10.Xlsx-Deg GMP Vs MPP up-Unnamed 0
Species: Homo sapiens
Database: Enrichr library Rummagene signatures
Study: PMC5884424
Set type: gene sets mined from supplementary tables of open-access papers
Resource: https://rummagene.com/

Labelled up (62):
- ACY3 (aminoacylase 3)
- ADGRG5 (adhesion G protein-coupled receptor G5)
- ASPM (assembly factor for spindle microtubules)
- BAHCC1 (BAH domain and coiled-coil containing 1)
- BAK1 (BCL2 antagonist/killer 1)
- BCL2 (BCL2 apoptosis regulator)
- CACYBP (calcyclin binding protein)
- CALR (calreticulin)
- CANX (calnexin)
- CCNE2 (cyclin E2)
- CLEC12A (C-type lectin domain family 12 member A)
- CTSG (cathepsin G)
- DOCK1 (dedicator of cytokinesis 1)
- DUSP10 (dual specificity phosphatase 10)
- EIF3A (eukaryotic translation initiation factor 3 subunit A)
- FBXO45 (F-box protein 45)
- GNG2 (G protein subunit gamma 2)
- HAL (histidine ammonia-lyase)
- HMGB2 (high mobility group box 2)
- HMGN2 (high mobility group nucleosomal binding domain 2)
- HSH2D (hematopoietic SH2 domain containing)
- HSP90B1 (heat shock protein 90 beta family member 1)
- HSP90B2P (heat shock protein 90 beta family member 2, pseudogene)
- IFT81 (intraflagellar transport 81)
- IL2RG (interleukin 2 receptor subunit gamma)
- KIF15 (kinesin family member 15)
- LCP1 (lymphocyte cytosolic protein 1)
- LRPPRC (leucine rich pentatricopeptide repeat containing)
- MAP3K8 (mitogen-activated protein kinase kinase kinase 8)
- MASTL (microtubule associated serine/threonine kinase like)
- MCM10 (minichromosome maintenance 10 replication initiation factor)
- MCM4 (minichromosome maintenance complex component 4)
- MPO (myeloperoxidase)
- MS4A2 (membrane spanning 4-domains A2)
- MS4A3 (membrane spanning 4-domains A3)
- MUC1 (mucin 1, cell surface associated)
- NAA25 (N-alpha-acetyltransferase 25, NatB auxiliary subunit)
- NIBAN1 (niban apoptosis regulator 1)
- NUCB2 (nucleobindin 2)
- PCDH12 (protocadherin 12)
- PCLAF (PCNA clamp associated factor)
- PLD1 (phospholipase D1)
- POLE2 (DNA polymerase epsilon 2, accessory subunit)
- PRKCB (protein kinase C beta)
- PYGL (glycogen phosphorylase L)
- RAD51AP1 (RAD51 associated protein 1)
- RNASE2 (ribonuclease A family member 2)
- RNASE3 (ribonuclease A family member 3)
- RPAP3 (RNA polymerase II associated protein 3)
- RRP9 (ribosomal RNA processing 9, U3 small nucleolar RNA binding protein)
- SLC30A1 (solute carrier family 30 member 1)
- SMYD2 (SET and MYND domain containing 2)
- SPNS3 (SPNS lysolipid transporter 3, sphingosine-1-phosphate (putative))
- STIP1 (stress induced phosphoprotein 1)
- TCF19 (transcription factor 19)
- TEX261 (testis expressed 261)
- TM7SF3 (transmembrane 7 superfamily member 3)
- TPSAB1 (tryptase alpha/beta 1)
- TPSB2 (tryptase beta 2)
- TYROBP (transmembrane immune signaling adaptor TYROBP)
- UHRF1 (ubiquitin like with PHD and ring finger domains 1)
- VPREB1 (V-set pre-B cell surrogate light chain 1)
